Organism: Homo sapiens
Source: Harmonizome dataset TISSUES Text-mining Tissue Protein Expression Evidence Scores
Set type: tissue
Association: protein-tissue associations from automated text-mining of biomedical literature
Measurement: association by text-mining

Genes (8):
MSMB, MUC6, KLK3, AREG, PAX2, F10, ACP3, EGFR

Gene list: ejaculatory duct epithelium
The ejaculatory duct epithelium is composed of cuboidal to columnar cells between or through which project the terminal parts of the ducts of the unicellular prostate glands. (BRENDA Tissue and Enzyme Source Ontology, BTO_0002618)
